# HP_HEPATIC_HEMANGIOMA

Organism: Homo sapiens
Source: MSigDB 2026.2.Hs, Human Phenotype Ontology

Hepatic hemangioma. A congenital vascular malformation in the liver composed of masses of blood vessels that are atypical or irregular in arrangement and size. [NCIT:C3869, PMID:21191518]

Members (5):
- PTBP1 (polypyrimidine tract binding protein 1)
- CREBBP (CREB binding lysine acetyltransferase)
- VHL (von Hippel-Lindau tumor suppressor)
- CCND1 (cyclin D1)
- EP300 (EP300 lysine acetyltransferase)

Exact source: HP:0031207
